Organism: Gallus gallus
Source: miEAA, GO Annotations indirect mature

microRNAs (1):
- gga-miR-221-3p

microRNA set: chondrocyte differentiation (GO:0002062)
